regulation of blood volume by renin-angiotensin
Homo sapiens, Gene Ontology annotations

The process in which the renin-angiotensin system controls the rate of fluid intake and output into the blood.

Identifier: GO:0002016
Synonyms: renin-angiotensin regulation of blood volume
Parent terms: is a regulation of systemic arterial blood pressure by renin-angiotensin
Child terms with annotated genes: renin-angiotensin regulation of aldosterone production (2); regulation of renal output by angiotensin (3); brain renin-angiotensin system (2)
Aspect: biological process
Evidence codes: NAS non-traceable author statement

Genes annotated directly (1):
- AGT (angiotensinogen): involved in, NAS PMID:17159080

Further genes annotated to more specific terms (5):
ACE, ACE2, AGTR1, CYBA, TACR1
